Organism: Homo sapiens
Source: Harmonizome dataset CTD Gene-Chemical Interactions
Set type: chemical
Association: gene-chemical associations by manual literature curation
Measurement: association by literature curation

Genes (13):
- NQO1 (NAD(P)H quinone dehydrogenase 1)
- POMC (proopiomelanocortin)
- CYP1A1 (cytochrome P450 family 1 subfamily A member 1)
- GPX1 (glutathione peroxidase 1)
- APP (amyloid beta precursor protein)
- CXCL2 (C-X-C motif chemokine ligand 2)
- PROP1 (PROP paired-like homeobox 1)
- TFR2 (transferrin receptor 2)
- HFE (homeostatic iron regulator)
- CXCL12 (C-X-C motif chemokine ligand 12)
- XDH (xanthine dehydrogenase)
- TGFB1 (transforming growth factor beta 1)
- POR (cytochrome p450 oxidoreductase)

Gene set: F2-Isoprostanes
Link: http://ctdbase.org/detail.go?type=chem&acc=D028441
